Organism: Homo sapiens
Source: DSigDB
Evidence: PubChem bioassay activity

Targets (32):
- AHR (aryl hydrocarbon receptor): AhR Potency (uM) 7.40614 uM; Potency 10.8707 uM
- ALOX15 (arachidonate 15-lipoxygenase): Potency 5.0119 uM
- CASP6 (caspase 6)
- CBX1 (chromobox 1): Potency 11.2202 uM
- CRHBP (corticotropin releasing hormone binding protein)
- CRHR2 (corticotropin releasing hormone receptor 2)
- CTDSP1 (CTD small phosphatase 1)
- DAGLB (diacylglycerol lipase beta)
- DNMT1 (DNA methyltransferase 1)
- DRD3 (dopamine receptor D3)
- FEN1 (flap structure-specific endonuclease 1): Potency 37.933 uM
- HCRTR1 (hypocretin receptor 1)
- HPGD (15-hydroxyprostaglandin dehydrogenase): Potency 25.1189 uM; Potency 28.1838 uM
- IDH1 (isocitrate dehydrogenase (NADP(+)) 1): Potency 9.2 uM
- KAT2A (lysine acetyltransferase 2A): Potency 7.9433 uM
- MAPK1 (mitogen-activated protein kinase 1): Potency 12.5893 uM; Potency 31.6228 uM
- MAPT (microtubule associated protein tau): Potency 5.0119 uM
- MMP14 (matrix metallopeptidase 14)
- NFE2L2 (NFE2 like bZIP transcription factor 2): Ratio Potency (uM) 9.32377 uM
- PADI4 (peptidyl arginine deiminase 4)
- PAFAH1B3 (platelet activating factor acetylhydrolase 1b catalytic subunit 3)
- PIN1 (peptidylprolyl cis/trans isomerase, NIMA-interacting 1): Potency 26.8545 uM
- PLA2G7 (phospholipase A2 group VII)
- PLK1 (polo like kinase 1): Potency 26.6795 uM
- POLH (DNA polymerase eta): Potency 31.6228 uM; Potency 42.5615 uM
- POLI (DNA polymerase iota): Potency 79.4328 uM
- POLK (DNA polymerase kappa): Potency 3.9811 uM; Potency 7.0795 uM; Potency 50.1187 uM; Potency 75.193 uM
- PRMT1 (protein arginine methyltransferase 1)
- RNASEH1 (ribonuclease H1)
- TRA (T cell receptor alpha locus)
- USP1 (ubiquitin specific peptidase 1): Potency 25.1189 uM
- VDR (vitamin D receptor): Potency 50.1187 uM

Compound: PURPURIN
